negative regulation of dendrite development
Mus musculus, Gene Ontology annotations

Any process that stops, prevents, or reduces the frequency, rate or extent of dendrite development.

Identifier: GO:2000171
Parent terms: is a negative regulation of neuron projection development; is a regulation of dendrite development; is a negative regulation of developmental process
Regulates: negatively regulates dendrite development
Aspect: biological process
Evidence codes: IBA biological aspect of ancestor; IDA direct assay; IEA electronic annotation; IMP mutant phenotype; ISO sequence orthology; ISS sequence or structural similarity

Genes annotated directly (7):
- Fat3 (FAT atypical cadherin 3): acts upstream of or within, IMP (negatively regulates dendrite development) PMID:21903076
- D130043K22Rik (RIKEN cDNA D130043K22 gene): involved in, ISS; IEA; ISO
- Mgarp (mitochondria localized glutamic acid rich protein): involved in, IMP PMID:24323429
- Bcl11a (BCL11 transcription factor A): involved in, IBA; ISO
- Arf6 (ARF GTPase 6): involved in, ISO; IEA
- Sez6 (seizure related gene 6): acts upstream of or within, IDA PMID:18031681
- Zfp296 (zinc finger protein 296): involved in, IBA

Genes annotated directly: involved in, ISO (5):
- Gsk3b (glycogen synthase kinase 3 beta)
- Gsk3a (glycogen synthase kinase 3 alpha)
- Ptprz1 (protein tyrosine phosphatase receptor type Z, polypeptide 1)
- Cyth2 (cytohesin 2)
- Carm1 (coactivator-associated arginine methyltransferase 1)
